CDK7 (cyclin dependent kinase 7) (part 5 of 5)
Homo sapiens, GTRD 20.06

Method: at least one ChIP-seq meta-cluster of the factor in the promoter, -1000 to +100 bp from the transcription start site

Bound genes, continued:
FRAT1, COPS2, GUCD1, HEXA, WRAP73, ZMYM4, ENSG00000231294, ENSG00000273154, KIAA1328, NELFB, PTBP3, AC093152.1, ARF6, CRTC2, CASP2, DDX3X, INPP4A, PPHLN1, ZCCHC14, CASKIN2, STK40, PIM1, NCOA2, ZNF654, EFL1,
TUBA4A, PMFBP1, ZNF552, AL353708.1, ARL1, YTHDC2, ACLY, PSMC4, SNORD60, AUNIP, ZNF708, NUCKS1, SEPTIN7P9, ENSG00000261029, PRDM8, ZNF7, GDF5, CNR2, STAU2, TIMM13, CISD1, ZNF675, JAKMIP2, SOCS2, MAGOHB,
ZNF343, SERPINH1, TMX3, ALKBH2, MSN, TTF2, NUB1, RNVU1-15, ZNF780B, PHETA1, ENSG00000280303, ELK4, AFG3L2, ISM1, MLYCD, EIF3A, SLC30A7, VPS13B-DT, HEMK1, RBM11, ISLR2, NPTN, MIR4795, RBM3, MATCAP2,
ZNF446, PROS1, CSGALNACT2, GPAT4, ENSG00000233730, CHMP5, SEC63, COG2, CYP20A1, SIRT1, WDR11-DT, ZNF579, CFL2, AC087289.2, ATPAF1, PPM1B, UQCR10, AP1AR, WDR87, ZMPSTE24, GXYLT1, XTBD1, RASL11B, ENSG00000283269, PITHD1,
EPRS1, RIC1, DYNLT2, CITED2, ARMCX6, HNF4A-AS1, NOVA1, ENSG00000256861, MESD, H3C4, RBM14, CES5A, SPATA2, TASOR, ENSG00000272677, RBBP8, TMEM109-DT, LMO1, SLC43A1, PRKCSH, ZNF436-AS1, SLC35A2, KTN1, NAT14, DBNL,
PEX1, EIF6, METTL6, UBN2, ENSG00000250299, AC093484.2, RASSF4, SV2A, ENSG00000064489, LYSET, CEMIP2, RASGEF1B, ENSG00000264630, CUL1, MAP1LC3B, WDR41, GLB1L2, CATSPERE, CALY, RNF26, CRYGS, ENSG00000261884, MBD2, EIPR1, MPDU1,
ATP5MJ, ATP13A3, ARRDC1, BMP2K-DT, MTM1, PRRT1, ZSWIM6, EIF3D, MFSD8, ENSG00000271119, FRA10AC1, KANSL3, CGGBP1, ENSG00000280187, CLOCK, ENSG00000228782, DONSON, GOSR1, ENSG00000277511, GPR153, KBTBD4, ZER1, TNRC6C, STAM-DT, SELENOOLP,
AC007249.1, CWF19L2, AC022113.1, UXT-AS1, PIKFYVE, SUPT4H1, DDX24, H1-9P, PUSL1, ENSG00000249888, GTPBP6, GOLM2, IGLV3-19, PRKD3-DT, ANKRD12, USP12, ZNF329, UHMK1, ERAP2, DHRS12, ZNF346, NDN, ILF2, OPLAH, MAP4K5,
MPPED2, CPNE1, TMEM185B, LSM14B, PAM16, AC025437.4, ENSG00000258311, BBS7-DT, EXTL2, TRAV14DV4, C3orf49, TEX30, VMP1, AC022098.4, ABHD14B, SF3A1, MIR4664, PTK2B, MTURN, TRMT2B, PLK2, WDR89, TMBIM1, ETV2, ENSG00000275069,
HLTF, ENSG00000237982, TGOLN2, SMARCA4, TMED4, ENSG00000259251, PCBP2, C2orf15, SF3B2, MED24, TINF2, SBDSP1, PDIA6, KRAS, DPAGT1, PRKAG2, ZC3H3, UBE3A, TTC1, ENSG00000225978, DNPEP, YTHDF3, ZBTB18, PIK3R2, FAM78A,
MIR106AHG, RABGGTB, GDE1, RPS20, PSMC3, ENSG00000269859, RNU5F-1, ENSG00000259784, ZNF43, PPP4C, MARK2, ULK1, NDUFB2-AS1, IGLV2-14, ARAP2-AS1, POLD1, ENSG00000272104, GLUD1P2, SMIM2-AS1, TAF13, AP000894.4, ARPP21-AS1, CTH, TMC8, SKA3,
TICAM1, SLC7A1, VWA5A, AP3M2, B3GLCT, NOVA1-DT, AL137802.2, ENSG00000280367, DCAF15, GABARAPL2, RAB2A, ID2-AS1, GRID2IP, CDIP1, OGFOD2, ENSG00000269476, ENSG00000272410, MIR454, SPINT2, ROMO1, AC134043.2, MIF4GD-DT, MRPS30, ASIC1, RMND5B,
EXOC1, SEC23B, MITD1, BAZ1A, ZNF619, TRIM65, GINS1, PAFAH1B2, RN7SKP114, TNFAIP3, ENSG00000248092, GIHCG, IMPDH2, P2RY10, ANKRD10, KATNBL1, RAB26, ARHGEF2, GLRX, UNC5B, OIP5-AS1, TLN1, PARK7, CIMAP3, RPP21,
DSN1, MIR3913-1, HTR2B, RNU11, AC130343.2, GPS2, RPL22P3, MTCH2, ENSG00000279913, NFYC, KIF4A, AMDHD2, TPR, NCLN, JUND, ENSG00000236352, MANSC1, ENSG00000261717, MEIS2, CHRNA6, CDK19, SARS1, ST20, WEE1, LINC01825,
TIMM29, TMEM44, MOB1A, RCAN3, FAF1, SLC25A33, NEDD9, ENSG00000271002, MTMR3, MAF1, PCSK5, SCN4B, ENSG00000232504, ISG15, DERA, SHCBP1, RN7SL1, ACTN4, RPUSD4, SRSF3, ZBTB14, ZNF146, MT-RNR1, NDFIP2, AL034428.1,
ENSG00000279908, HADH, AC134772.1, XPA, BAG5, SLC48A1, NORAD, UBE2F-SCLY, EMC1, PDE3B, ZNF17, MTF2, RASSF7, PFN1, IGF2R, ATP6V1D, TSR3, KCTD17, ENSG00000259826, OGDH, ETV5, FASTKD1, DDX23, CYBRD1, C7orf25,
HNRNPH2, ENSG00000240216, ZNF431, RNA5SP146, PKD2, IGLL5, ZNF688, TBC1D22B, MRPL24, SGCB, CCT6P1, PCNA, LRP2BP, RNU1-88P, ANKRD17-DT, ENSG00000169084, POU2F2, GOLGA3, KLF16, DANCR, PDXDC1, FGFR1OP2, PHF11, ENSG00000181135, ENSG00000264920,
KLF3, PHF20L1, AL353801.3, GUCY1A1, MANBAL, DCUN1D5, DRAP1, ZNF833P, SF3B5, PFDN4, RRAGA, MCM8-AS1, PDLIM7, TMEM229B, KAT6B, FTSJ1, FKBP8, RBPJ, AKT1, BLOC1S5, CCNG1, GPAM, RNY1, CD99P1, NEGR1,
PTP4A1, ENSG00000230021, RAB27A, MRPL12, GPC2, CASP9, RBM8A, DNAJC3-DT, ZDHHC8, ITPKC, ZC3H7B, HAUS6, PTK6, ZNF670, A1BG, FAM120B, TMEM41A, LRFN4, SLC4A1AP, NDOR1, NUP160, FZD8, ENSG00000240063, PGAM1, MARCHF5,
PYROXD1, HSCB, ZC3H6, RTN3, SLC35H1, NCOA6, GATAD2B, NDUFC2, RGS2, SLC4A8, PWWP2B, SRP68, ARL13B, ARIH2, ZNF28, COX6CP7, ZNF629, TPCN2, CMAHP, ENSG00000174840, TARBP1, MIR4449, RN7SL329P, GDAP2, ACADVL,
FBXO45, SLC6A8, SLC35G1, CGRRF1, DHRS3, ENSG00000228404, VMA12, THOC6, AC116036.2, ZNF692-DT, AC099508.1, ZCCHC17, NCK2, ENSG00000245468, ZSCAN9, SLC31A2, ABHD13, MBD3, ENSG00000249898, ZNF599, HSDL2, PTER, FAM20C, EFNA1, ENSG00000241641,
GAL3ST4, DENND6A, PPP3CB, DLG1, ELL2, ENSG00000236519, ERC1, ABHD5, GPR162, CASP6, MVD, PDCD2, ANO8, KICS2, ENSG00000224614, NEK8, CHD1, F3, MIR4736, DPY30, AC080075.1, NOA1, DNAJA3, AC013394.1, CHMP3-AS1,
ANKRD9, PRR5, AC139493.2, CRADD, FRMD8, SNRPA1-DT, PDE6B, TUSC2, GCFC2, TMEM35B, ZNF334, CCDC85A, ING4, ARFGEF2, ENSG00000200084, MYEF2, FOXN2, PARL, DNPEP-AS1, PPM1M, OLMALINC, SYNGR3, POLR3E, FAM168B, DISC1,
PC, PARN, NLRP1, HJURP, ENSG00000233529, MOCS2, OSTC, ENSG00000279539, PIERCE2, SNORA14B, SLC45A3, MAD2L2, YJU2, LOC105372253, ENSG00000259953, ENSG00000242246, RNU7-1, ENSG00000279840, ADAM22, MGAT4A, TXNDC16, ZFHX3-AS1, HEMK2, PAXBP1-AS1, GSTM1,
ZFAND5, AL358473.1, ENSG00000273270, CTSG, NICOL1, AK9, SMG7-AS1, ZNF621, UBB, NRGN, GTF2H1, MIDEAS-AS1, GOPC, WDR33, RNU1-109P, FZD2, GLIPR1L2, AL161772.1, WFDC3, CHD4, MAGED1, SEPTIN8, NDUFB5, PSMB3, SRSF1,
PPME1, RNU6-1034P, ENSG00000267261, SERTAD2, RPL39, FBXO38, PRXL2B, ENSG00000259467, ARHGAP11B-DT, UTP15, PPIP5K2, WDR3, RMC1, GTPBP1, MIR1538, DAD1, ENSG00000251537, EIF2S1, TADA1, ZFX, SLC12A6, MIR4727, NAA35, LRRC34, NGLY1,
RPS23, COA4, FOSB, MANEA-DT, TTC9, CNBP, IMP4, CFL1, ZNF653, EHMT1, EIF5A, AC092720.1, CREBBP, ZFP91, BDH2, ARID5A, CLSTN3, RRP8, AL033528.2, REL-DT, MRPS12, SNAP29, AKAP7, MIR4733, H3-3A,
ACKR2, EMB, AC006157.1, YTHDF2, DYNLL1, BBLN, CFAP97, ANKRD20A5P, MFSD12, UGDH-AS1, ST3GAL2, ZNF385A, AL158211.3, CDKN2AIP, CCDC12, COQ10B, TM7SF2, AC073263.2, AP1S3, ZNF280B, LINC02356, MTLN, CD1D, YIPF5, TOLLIP,
FRS3, PTOV1, ENSG00000178882, ACAD10, HIPK1, NOP10, TRIM11, DVL2, ENSG00000233695, FBXW9, ENSG00000255432, HNRNPH1, MAPK1, CADM2, EPB41L2, ISL2, LIAS, PPP1R9B, BIVM, TNRC18, B9D2, ELF1, CAMSAP3, AC007881.3, RABEP1,
PRKAB1, ERLIN2, SNAPIN, AL513314.1, PUS7, TPM3, ANKRD54, PECR, ZNF561, MRPL38, TAF10, PPID, PUM2, RDM1P5, MICAL2, SNRPB, MRPL1, TRAPPC3, ZNF571, SLC23A2, LINC01671, BCAP31, ZCCHC10, ERICH6-AS1, APP-DT,
TEAD1, AC104564.3, AC067930.1, MOAP1, GLUD1, ENSG00000245694, ESYT1, H2BC7, TRAPPC10, MCM7, STX4, ZNF813, QTGAL, REN, TSPAN10, CHMP7, MPP2, SLC2A3, POT1, HOMER1, H2AC25, LOC124902888, ENSG00000164053, STX16-NPEPL1, MED10,
TLK2, RERE, SGPL1, NPEPPSP1, DTNB, LINC02280, ENSG00000273734, ENSG00000272269, PPP3CB-AS1, AP2M1, STMN3, RNU12, MIR548AW, MAP3K8, HES4, METTL2B, TUBD1, LOC100506235, TRIP12, H2AC4, AC245014.3, LOC105371062, SLC30A9, MCM6, TMEM135,
PITPNA-AS1, AC010487.3, ARIH2OS, PHAF1, DEAF1, VAC14, TMEM115, RNU7-60P, NSG2, TPM1, VEGFA, EML4, CGAS, ZNF341-AS1, CBLN3, HP1BP3, STAT1, DRC9, ENSG00000259577, MT-TS2, CCDC42, ZNF770, RMND1, ENSG00000232788, ZNF185,
ENSG00000219930, TRAPPC2L, COQ8A, MARK4, WASHC3, IGFBP6, COMMD4, ZC2HC1C, TMX1, AL009181.1, CAPN10, HAPSTR1, RPL32P23, CAMSAP2, ENSG00000227775, MRPS24, CLYBL, GRINA, CLASRP, SLC67A1, ZNF136, PET117, ENSG00000257622, AP005482.2, MTHFD1L,
MIR150, SLC36A4, LYPLAL1-DT, LOC101927702, EEF1B2, ENSG00000188185, PCBP1-AS1, GATAD2A, MIR148A, NCR3LG1, TSG101, FKBP15, XPO6, TMEM123-DT, PARGP1, FDPS, AC103952.1, SETBP1, MAPKAPK3, EVA1B, IL7R, AC139530.1, IPO7, AC090527.3, THRAP3,
AL161785.3, DDIAS, SACS, PPFIA3, SMDT1, AC103563.2, KLHL25, FAM117B, XPNPEP3, RNF187, ZDHHC20P1, CHMP2B, LOC124905013, APOBEC3C, CDK7, PPIB, NDUFAF1, PRMT3, RPL21, SYAP1, H3P33, LOC101928796, IFT38, POLG, NUMA1,
TK1, ZNF81, FAM193B, ZBTB5, SMARCC1, ANKRD13C-DT, ESYT2, ENSG00000260101, RPL17, GGCT, ARAP2, GRAMD4, SLC38A12, TMEM161A, ENSG00000233058, CMPK2, RAD51C, PAPOLG, SNRPC, RAD21, CRTC3, KIFAP3, NADK, DLST, GAREM1,
LOC100130612, TSPAN15, RND1, AL109614.1, MIR6089, SSRP1, CRYZ, ZBTB44, ST13, CHTF18, ANKRD13B, NEK2-DT, CNNM4, DHX36, GTPBP2, NPPB, ENSG00000245281, GPNMB, DAGLB, EIF5B, ENSG00000237139, TEP1, ENSG00000262810, LAMTOR1, TMEM107,
ZNF850-DT, CAPS2, TGDS, PGGT1B, FAM24B, VCPKMT, RAET1K, ZP1, UBL7-DT, ENSG00000279140, ELOVL3, SERINC3, PDE9A, C6orf136, AKT3, AHCTF1, RGS5, ENSG00000272679, SUPT6H, ENSG00000268804, AP1G1, ASB6, SBF2, MEAK7, HAUS4,
ATP5PB, ENSG00000258256, POMT1, H2BC18, UBE3B, TLE3, ENSG00000229386, SDK1, ENSG00000224358, RNF24, NDUFC2-KCTD14, TRAF1, LOC107984643, ZNF816-ZNF321P, ITPRIP, ACSM1, CCDC163, PPP1CC, AC069213.1, PLOD1, MAHAC, TYW3, ZFYVE9, GPATCH8, PRIM1,
MAN2A1, COG8, LANCL1, TAS1R1, RPN1, RELL2, HIRA, DIAPH1-AS1, PPT2-EGFL8, MEF2A, WDR91, CLHC1, B4GALT6, PSMB4, BACC1, OSBPL5, FAM86GP, SLC25A53, ZNF184, CAMK2G, PHOSPHO1, KIF18A, UBE4B, OXCT1, CFAP52,
CENPS-CORT, ZC3HC1, MRPL58, LCMT1-AS1, KCNIP2, UNC13A, GPR158, ENSG00000261071, ESCO2, PABIR2, ZNF765, MSRB1, WDR46, ZNF274, GNE, BBS10, CCDC22, GEMIN6, GALK2, NYAP1, LOC124904242, MICALL1, ATRN, DUSP23, PAFAH1B2P2,
PANK2, ENPP3, DMGDH, CEP55, CLPP, RNFT1, LZTR1, BIRC2, APPL1, FAM76A, DDB1, AC067750.1, ZNF761, KPNA4, HBS1L, GATA3, CDC14A, COX15, TMSB4XP4, AC073508.3, MIR301B, GXYLT2, AC110769.2, APOL2, ITPKB,
SMG1P3, TRIM66, BRD2, MIR9-1HG, CYSTM1, KCNK17, TIGD2, MTOR, MRPL34, SNAPC5P1, RIOX2, BCAS4, STK38, PLAGL2, MECP2, IFT43, ENSG00000254929, SIKE1, ACER2, DDX27, DCP2, LINC01134, PSMD6, CCDC91, YOD1,
REV3L, SERPINE1, SFXN3, ACAA2, SUMO3, ZNF133, AL117378.2, ZBED6, MIR3925, GAR1, CENPF, INO80D, CAV1, NUP58, CUL7, SPATC1L, GABPA, CBL, PDF, OSBPL8, NAT1, PLCL2, DMC1, ITGA5, ZNF56P,
COQ10A, HSPD1, ARSK, ENSG00000205464, HOXB7, ENSG00000226435, RABGAP1, SH3BGR, IGDCC4, ENSG00000249209, LINC00467, ENSG00000205424, TBC1D16, RBMS2, LZTS1, RGS6, CYFIP2, GMNN, PIP5K1A, CUL4B, BRF1, CLASP2, EXOC8, SEMA4B, MICU2,
MIR4787, STING1, GTF3C2, ZNF416, BCAS3, NR1D2, KEAP1, CBX2, CBX7, SESN1, MT-TN, MIR762HG, BATF, ENSG00000283590, DTD2, PAQR3, COLGALT1, CRY1, TM4SF19-AS1, CCDC7, CLN3, TRIM31, ENSG00000268870, MED11, POLA1,
AL591845.1, ENSG00000235159, MPC2, PTPDC1, CD3G, MTHFD2, ENSG00000163156, LAMP2, CARMIL2, COX18, NMRAL1, ENSG00000266101, ATG2A, LCMT1, Z95114.4, FBN1, A1BG-AS1, CA8, PPM1F, DROSHA, AC007405.3, CPT2, ANAPC13, CARD11, SFXN5,
AL357314.1, NOM1, ENSG00000283143, SPATA7, TMEM243, UFSP1, ENSG00000148362, ZNF490, ENSG00000230658, TBC1D2B, HACD2, TAF3, IGLV3-25, RAB40B, YME1L1, DENND6B, ENSG00000272853, CADM4, AC138466.1, HDGFL3, FAM168A, STYX, KRABD5, ENSG00000263212, WDR20,
ZNF227, LDLRAP1, MTCO3P12, ENSG00000225981, XPO7, ACACA, PABPC1L, ACOT13, ST6GALNAC3, DACT1, TRMT2A, CEP19, MAPDA, MTBP, RB1, IRGQ, MIA2-AS1, SP110, UNKL, PHOSPHO2, TOP2A, SMURF2, S100A4, BUB3, OLA1,
RCC1, XPO5, GSTP1, SH3GL3, ACTR10, ZFP82, FLT1, HHIP-AS1, MAFF, TOP3A, IBTK, NFKB2, ENSG00000256100, ZBED8, C15orf61, HTATSF1, HLA-E, AC021491.1, AFF1, TIGD4, PMVK, HYAL3, RPS27L, SNX11, MED21,
ROCK1, SERBP1, NDUFA13, AC012615.5, OTUB1, PBXIP1, PCDH1, ASPH, ENSG00000260778, STYXL1, SYK, ZSCAN10, PMF1-BGLAP, GLDC, DENND3-AS1, DYNC1LI1, DDX60L, VASP, CYBA, ACBD7, MELTF-AS1, KCTD6, MRPL46, SVBP, RNA5SP74,
MRPL51, RPS6KB2, PTS, ENSG00000258790, SLC25A38, UBE4A, ENSG00000158747, UBE2S, SLC35B4, DPM3, PCDH9, PTGES2-DT, KMO, TMEM161B, U2SURP, NLRX1, ENSG00000267699, RBM22, AC067930.3, PXYLP1, RHCE, YIPF7, HMGA1, SLC71A1, CALCOCO1,
OXNAD1, EFTUD2, PSMC5, TOP1MT, FAM114A2, HDAC7, GLOD4, TBL1XR1, RAD9A, YY1AP1, LMNB1, BRD8, SNX30-DT, ANTKMT, WRAP53, CCT6P3, H4C2, ENSG00000237499, PSMA5, ZNF564, KCTD3, AC021188.1, PTENP1-AS, NIFK-AS1, XAF1,
TIPIN, UAP1, ENSG00000225984, COL9A2, TGFBR2, CHMP3, RB1CC1, PIP4K2C, AGBL2, CCDC28A, GGA1, ITPA, PRDM10, NSUN5, E2F3, TFAM, FKTN-AS1, LINC02028, ADGRL1-AS1, CLTCL1, SLC40A1, UBQLN2, TAPT1-AS1, AC084036.1, GK5,
BMS1P1, IFIT5, RPS25, ZBTB6, COMT, CZIB-DT, MECR, SLC35C1, TXNIP, VPS37B, TMEM259, SUN1, LINC00664, SUPV3L1, ZNF165, STAG3L3, ENSG00000256594, VTA1, ASF1A, ENSG00000186369, LOC105369167, BCKDK, MYADM, RGS10, RGS16,
COCH, NUP54, ENSG00000272921, CDH15, CHIT1, TTC39B, LDAF1, TOE1, DCPH1, RAF1, ATRX, EEF1AKMT3, C1orf105, NEURL4, PMPCA, TRIM33, ZSWIM3, SKP1, ENSG00000215447, MED14, RAPH1, NSD1, NFX1, SMIM19, DVL3,
POU6F1, RAD54B, TSPAN19, TM2D3, SSH2, TMED8, DYNC1I1, MTHFD2L, SHLD2, TIMP2, ZNF671, ENSG00000204685, MORC2, TRPV3, ENSG00000278013, DRC3, SEPTIN7, FLNC-AS1, DVL1, NEDD1, GTF2F2, DDX39B-AS1, ENSG00000273674, RAB3GAP1, C8orf76,
CFLAR, APBB3, AL359711.2, ARC, SNTG2-AS1, ANKRD24, ENSG00000063587, N4BP2, PDHX, LRRC10B, FECH, FRYL, TPST1, ENSG00000272172, LAMTOR4, STIMATE, USH1G, SLIT1, COLEC11, CFAP69P1, OAS3, TRIM32, NME7, PEBP1, AOC3,
CCND1, DDX41, SART1, ZNF706, OTUD4, ARRDC1-AS1, UBE2Q1, CDCA3, PHF7, H2AC20, AL691403.2, ZSCAN22, DNAJC11, TLCD3A, MGAT1, TRAPPC5, ENSG00000254333, MIF4GD, SERINC4, KIF22, NCKAP1L, KLC1, WEE2-AS1, GPR176, LPCAT1,
CLDND1, TMEM198, ENHO, PITX2, PLK4, ENSG00000259164, GPR146, MZB1, VDAC2, RASIP1, GLUD1P3, USP54, ALG10B, ENDOG, ATP6V0C, SNX17, MAST4, RUSF1-DT, MALSU1, ZNF408, KCTD18, SREBF2, CFAP68, GPR17, PLPBP,
TAX1BP1, RPN2, YBEY, FAM3C, SELENOH, ZNF222, CHSY1, ZNF76, AL512604.3, ZBED3, AC233992.3, TLCD5, MX2, TM9SF1, ENSG00000228801, SRD5A3, TM9SF2, UBE2V1, SNAP25-AS1, MGST3, ENSG00000229862, MX1, SDHB, CACFD1, EZH1,
ZNF354A, NCMAP, STMN1, PDIA3, PIGF, CHD2, ENOX2, SDAD1, ANKRD28, ZSCAN21, PGAM1P5, ENSG00000277269, CETN2, PARP6, NUP37, MTUS1-DT, ENSG00000225727, EIF4G1, GATB, C1RL-AS1, HLA-A, SLC29A3, BICRAL, FAM234A, FOXA3,
INTS10, COQ8B, SEC11A, AC004803.1, AL592295.4, FCHSD2, C10orf143, PEX16, EFNA4-EFNA3, VPS35, ABCA7, TAP1, ENSG00000280277, ENSG00000237092, ASB1, CRPPA-AS1, ENSG00000272772, SNRNP48, CAPN15, ENSG00000260302, PAX9, TAPT1, RPS10, CCNL2, CMTM3,
PRRC1, ZNF606-AS1, TNFRSF10B, ENSG00000252211, FXYD7, YTHDC1, AL133396.2, RAB21, HIGD1A, CARMIL3, PRPF19, PPP1CB, STAM, THSD4, BOP1, ENSG00000272969, PSMA4, CSNK2A2, PIK3R1, PLA2G15, SPATA1, MRPL18, ENSG00000226853, INSIG1, NPAS2,
STX8, ENSG00000260565, PTPRJ, PANX1, C19orf81, TMEM120B, KIN, SYS1-DBNDD2, TPP1, ABCE1, ABCD2, ENSG00000280426, TARDBP, GLE1, SNAPC5, CYP4V2, ARL4D, LSM7, CRLS1, TMEM87B, ZC2HC1A, CEP120, PEX14, ULK4, ELAC1,
ENSG00000272894, UNC45A, CLCN2, UTP4, LOC124903031, GUSBP2, REXO1, LMAN2L, H1-4, REPS1, RPL7P52, PIGK, OAS2, ZNF616, GINS4, HSPB1, LEF1, ARMH4, ENSG00000272662, KLHDC1, ZCRB1, TIFA, NEK5, BTRC, ENSG00000254854,
TLR1, ENSG00000244573, NUMBL, TIMM17A, NDUFB3, ALDH3A2, NOL9, B4GALT3, MAPK11, ACER3, NAXD-AS1, PTPRK, PIEZO1, PAX6, ZNF652, MIR155HG, CREB3L1, RPS26, TBCK, PCGF5, NOXA1, CALM1, RNF8, COX7C, ZSCAN5A-AS1,
TBC1D22A, GDF9, ARMC12, SLC9D1, POMP, EXOC6, PI4K2B, NAP1L4, ENSG00000223935, MORF4L1, MICB, FGGY, ENSG00000229582, LRRC27, LINC02404, ABRAXAS1, PRMT5, ITK, CAPZB, SNORA73A, DMRT2, RAB15, GDPGP1, ENSG00000223635, INTS6,
OBI1, MTND3P19, RABEPK, SPAG1, ETS2, KLRG2, USP6NL, SPEG, MIR7-3, BIRC6, AHDC1, CFDP1, SEPTIN2, EXOSC2, B3GALNT2, AMDHD1, CILK1, IFT56, UACA, LRRC37B, GUSB, CEP85L, ENSG00000004866, VPS26B, DBT,
OTUD7A, SOCS4, KCNG3, ENSG00000236200, ENSG00000234350, CCDC92, ARFIP2, STK36, KIF15, USP32, PPP2R5C, SPINDOC, TMEM232, TP53BP1, IL21R, SCAT1, TUBB4B, INAFM1, CHCT1, COMMD10, LUC7L3, AC005486.1, ADCY9, PIAS3, ENSG00000130703,
MIF, PPIH, C19orf44, ZBED3-AS1, FTO, NPM1, TTC32, RASGRP3, OSER1, GIN1, ANKRD42-DT, ANAPC11, DNAL1, WASL, CNP, TMEM222, ARL5A, AC009086.2, IP6K2, ATP2B4, IFT57, EDC3, SKIC8, ZFYVE1, SYT1,
NVL, ZZEF1, TMC7, AC099811.5, ATXN1L, RAB11FIP2, STX18, SUGT1P3, SNHG8, FAR1, TJP2, BLTP3B, FTCDNL1, LRP4, PPIE, AAR2, HEBP2, CACHD1, AL157400.5, CD74, NSMCE1, PCIF1, ENSG00000257355, ENSG00000268173, TOP6BL,
ENSG00000223653, ENSG00000228506, ENOSF1, AC011257.1, TATDN2, ENSG00000238344, AIF1, ALPK1, ZKSCAN2, ARMC1, ENSG00000256164, CTSD, NSFL1C, JTB-DT, LOC100422287, ZNF805, RPL23AP79, ENSG00000119812, SPA17, ENSG00000179082, AC090115.1, GTF2B, MRPS2, ENSG00000224467, C11orf65,
LOC124903398, CD2AP, INTS6-AS1, TMEM11-DT, SPAG4, MYO5B, MUL1, NECAP2, ENSG00000279369, CTSC, NUP107, TECPR1, PECAM1, ARL5C, ZSCAN18, ST6GAL1, ENSG00000242337, RAVER2, POLG2, RNASEL, KCNH6, WWOX, ENSG00000259788, VAV3, CORO1A,
FAT1, POLR3GL, HSPA9, GABRB3, WDR25, LOC124904695, ENSG00000247199, NTMT1, FLJ33534, TMIGD3, SLC35A1, POLR3A, ENSG00000245904, ZBTB12, PHYH, RAB10, RORA, POLR3D, AP2A2, RB1-DT, LNCOC1, STRAP, PCED1B, SNTA1, DOCK2,
CCDC90B, EDEM3, NUDT21, AP001437.1, RBL2, CD55, ENSG00000250159, JMY, EXO1, ARHGAP23, AKAP8L, PGAP3, ZNF84-DT, ACACB, BZW1, ADO, CELF2, UTS2B, PRDX6, NUP153, ZNF200, DDX56, ALG12, IQCH, SRSF4,
DUSP7, ZXDC, BORA, AC026458.2, RXRB, DAB1, TRIM45, IMMP2L, PRKCE, TMPPE, NDUFV2, LOC730098, NRM, H2AC16, APOOL, C2orf68, METTL27, JADE1, CSAD, NELFA, FADS3, ANKRD33BP1, AC005759.1, DPCD, ENSG00000254678,
EXOSC3, TEDC2, MIR5588, GNAZ, NPRL3, PRCP, IKBKB, FOS, MORC3, SCNN1G, DIP2A, ENTPD1-AS1, ENSG00000196951, P2RX6, ZBTB11-AS1, ENSG00000266904, TRIM37, PDCL, CFAP99, CCDC134, AC020659.2, ENSG00000203321, YIF1B, HSPB6, RBM14-RBM4,
BISPR, FAM219B, SEC24B-AS1, COPS8-DT, LOC124900246, TSC22D3, ATG3, BRF2, B4GALT4, KAT2B, POLH, CCDC47, SDHAF3, ENSG00000233672, FBXL19, SLC9A8, TMEM208, EMC2, MSI2, MRTFB, ENSG00000259984, ANGEL2, ATP13A4, HDGFL2, ENSG00000279901,
RFXAP, LIX1L-AS1, RDM1, ENO1, BBC3, MICOS10-DT, GRPEL1, CDC45, NBR1, AL591222.1, SLC45A4, PRKCI, ENSG00000279257, ATP5F1D, GGCTP1, MRPL16, MRPL52, MTHFSD, RAG1, ASPHD1, HMMR, INTS6L, HDAC4, RNA5SP186, PEX10,
RPL32, HOMER3, CHRM3-AS2, FAM222A, SNHG21, ARL15, ENSG00000269303, ABTB1, GNG7, IDS, AL357054.4, RBM12, ENTPD1, FARSB, GIT2, XKR5, SOCS2-AS1, MMAB, HAX1, NAPEPLD, ZNF250, IL2RB, AC004908.2, KIAA1191, E2F5,
PMS2CL, MRPS23, SENP7, GPSM2, ANKEF1, EEF1A1P23, CAB39L, POU2AF1, DDX18, ENSG00000280161, NT5M, RNU6-92P, SPC24, FAM120A, AC099524.1, PIK3CD-AS2, ABI3, IFT20, TASP1, CHIC1, FOXJ2, C15orf40, RNVU1-19, ENSG00000256028, RPP25L,
AC087289.5, GUCY2D, PARP1, NAB1, BHLHE40-AS1, ENSG00000255292, SBNO1-AS1, AC015912.3, AHI1, STXBP4, HMOX2, TTYH2, SEC24B, MYO7B, MEIS1, MAP1LC3B2, NUDT14, DNAJC1, SLC35D1, PITPNB, PLEKHJ1, PABIR3, MKLN1, LEPR, SH2D3C,
SCARNA13, EXOSC1, LGALS3BP, CPEB2, EXOSC8, MIR4458HG, PPAN, LRRC63, CLCN6, RPS4Y1P1, PTCD1, EFNB1, PPP4R3A, MIR3143, TCAF1, SNORD58B, GTPBP4, TNRC6B, DPYD, AL109811.4, DPYSL2, ENSG00000233797, MIR320A, JOSD2, E2F8,
CEP68, KRT77, SESN3, RGS4, IFT54, PGAP2, BPNT2, GTF2A1, ENSG00000237436, LMO7, TBP, FCRL4, CD79A, AC009812.1, NME1-NME2, HAUS1, MTRF1, PDRG1, OOEP, OGFR, DNAJC16, AD000671.3, ZNF420, AC022201.2, PRSS27,
TFB2M, USP34, VAMP5, AL391069.3, EIF4A2, LYRM4, ADAM11, CCDC107, EP400, RNU6-490P, RNVU1-34, LITAF, RNF167, FBXW2, SEC14L1, CUEDC2, S100PBP, ARMH3, PPCDC, ENTPD4, TMEM80, STXBP5-AS1, RNU7-7P, DAND5, MAPK7,
GPR3, RASSF3-AS1, GPT2, RHOG, ANKRD34A, ASRGL1, ERCC3, HCFC2, LAMA4, PITPNA, SCRN3, EXOC5, EEF1D, H1-0, CDC7, H6PD, MST1, LMNB1-DT, HIVEP1, RAB12, PLA2G4E-AS1, RAC2, MRPL9, ZNF876P, ZFHX2,
RSRC2, LOC101928053, PXDN, IP6K1, SGK3, MYBL1, TSTD2, UQCC2, MPRIP, PIP4P2, NBPF1, ENSG00000232412, MAFA, RFFL, WASHC2A, MAML1, NEK6, SNIP1, C1D, ZNF641, RAB29, HS3ST3B1, ALYREF, ZSWIM7, EFCAB11,
MPHOSPH8, MAEL, GAPVD1, PLXND1, THUMPD3-AS1, CAMK4, AKAP1, ELL, VPS28, ZNF202, AGL, IER5L, INPP5B, MIR22HG, HSF2BP, OLFML3, ENSG00000258380, PTPRN, RAB5A, ENSG00000261886, TFAP4, CR559946.1, POR, RNF214, COXFA4,
CCR1, MIR4507, HAT1, MTRES1, AC008686.1, HECTD3, EDC4, TMEM60, PINLYP, ENSG00000232098, TPK1, C1orf21, SNORD104, NIBAN3, ZNHIT6, SEC13, BNIP1, MED31, AC017083.1, ENSG00000239899, STAU1, ENSG00000258465, DHRS13, CYB5R1, KHK,
PRNP, ENSG00000124593, GNL1, PIGO, CREB1, PI4KA, THUMPD2, ENSG00000271576, KRR1, RAB11FIP4, VPS13C, IL4I1, RIDA, NDFIP1, PRMT7, ENSG00000261220, ARPC4-TTLL3, PAXIP1, MRPS28, KCNIP1-AS1, ENSG00000251569, CCND3, PYCR2, SNORA21, ENSG00000273249,
NHLRC4, MBP, ZNF598, ENSG00000230955, AC108134.2, GUF1, ENSG00000220585, SYVN1, ZNF585A, ELL3, BLTP3A, MIR4539, RSL1D1, SEPTIN9, C5orf24, SMIM10L1, AC106871.1, ATP6V1A, RAVER1, KATNIP, GPC1, TIMM21, TRBJ1-3, SUCLA2, ENSG00000260000,
AGPS, UBE2D1, ZBTB41, ASAP2, THTPA, L3MBTL1, TSPAN2, IRF1, ITGA4, UBE2V2, LUCAT1, MAZ, MNMIP1, TRMU, EYA3, ENSG00000258728, SH3YL1, AC090340.1, COX16, ENSG00000279428, FLJ13224, SEPHS1, TXNDC9, TMEM147, KHDC1-AS1,
ENSG00000257135, ENSG00000279584, TRBJ1-4, KATNB1, ZNF480, RARG, SIRAL1, SEPTIN7P2, WASHC2C, CIDECP1, MAP7D1, WDR1, ADAT1, ERCC1, SPATA24, RSL24D1, GPD1L, AC104123.1, TP53I3, SLC30A6, NLRC5, IRX3, SAMSN1, DNAJB11, ZNF322,
RIPK4, ENSG00000260103, MAGI1, NUBP1, MARCHF3, ENSG00000268643, STK35, NFKBIB, BTBD7, ENSG00000253603, FGD6, ENSG00000279393, PBX4, F2R, COPS7B, DLG2, ZNF525, KLHL36, MORN1, ARHGEF18, NIN, NIT1, TSPYL2, PTP4A2, EIF3I,
CHMP1B, KIFBP, RIOX1, AL136309.4, HSPBAP1, NPAT, RBIS, HERC4, PLCB2, RNF213-AS1, LINC01144, PCSK4, NELFCD, RAP1GDS1, CIAPIN1, GZMOP, AC026202.2, SORBS3, MSRB2, EEIG1, HEATR5A, SHKBP1, LINC02642, ZNF613, ENSG00000283352,
KPNB1-DT, ST20-MTHFS, UFC1, CCDC38, NDUFA10, PLAA, KATNA1, H3C7, POLR2J4, MDM4, ENSG00000218018, AL358472.4, NBAS, SPIN4, TAB1, ETFA, SCFD2, GUCY1B1, H2BC8, ZGRF1, OS9, RALA, NCAPH2, LINC02453, ADAP1,
IDNK, ATP6AP1, SNX1, PXN-AS1, FLII, SLC25A6, FAM13B, MIER2, SLC35D4, NAPB, AC027307.1, MLLT3, TENT2, EAF2, PRPF6, ZNF605, PCSK6, NUDT3, P3H4, TMEM245, DNAJB2, SMPD4, SYS1, YBX1, AC007250.1,
AC106028.2, ABCB7, FAM110C, SNX15, ELP2, ZNF407-AS1, SMARCD3, GGCX, PRDM15, TOMM70, PTP4A3, RSBN1L, SELENOF, KDM2B, POFUT2, INTS1, ABCC1, WDR17, PPP1R16B, HAUS2, CTNNA2, UCK1, BAIAP3, POLR2K, ENSG00000265342,
DDX11-AS1, PDCD11, SEPTIN11, HACD1, AC023389.1, SCO1, POLE3, MIR6781, GINM1, SAMD13, VKORC1, GANAB, ENSG00000228340, IDH1, BNIP2, STIP1, SLC39A7, ENSG00000256632, WDR70, LINC00652, CLIC5, TRAPPC3L, DNM1L, LIPA, CD3E,
AACS, TRIM4, PLA2G4C, TEC, RBBP9, ZNF407, ENSG00000231304, SLC39A6, RPS3AP21, ZNF12, SPATS2, MSH6, ENSG00000282836, MTRR, LUC7L2, CDK2AP2, POFUT3, ACOT8, ENSG00000260281, PTRH2, CASP8, TMEM86A, ENSG00000140650, LAS1L, ICMT,
AC092431.1, B2M, TSLP, CBFA2T2, RIBC2, GORASP2, AP006287.2, ZFYVE16, COMMD3-BMI1, TMEM205, FCHO2, SNORD55, KIF5B, GNB1L, LMBR1L, SAE1, IGSF8, SYCE2, BCLAF1, MCM2, ENSG00000227543, EPC1, MRPS14, EBNA1BP2, DBF4,
ORC1, AC091965.1, ENSG00000279865, ATP5MC2, MICOS13, PTRHD1, DNAJC5, MRPL47, NAA15, AC008734.2, MMS22L, MTSS2, RNF103, NATD1, SPPL3, ODC1, PACS1, SNAP23, FKBP14, C4orf36, FAM185A, GLB1L, ENOPH1, RIOK2, EIF1AD,
GNA13, THG1L, PCYT2, ETFRF1, CLK4, SHISA5, RGMB, DHCR7, CA11, ZSWIM1, SLC25A28, PLEKHO2, LPGAT1-AS1, GSEC, HOXA13, UBE2I, PSPH, RPS21-DT, SRR, TAC3, AC007834.1, EPN2, DHCR24, STARD9, FAM227A,
NDUFS6, ENSG00000236677, PSMD3, SYNE1, HDHD5, ZNF439, PLEKHA1, FA2H, ENSG00000267314, MAPK8IP1, SEC61A1, ASXL1, GPR171, AL133268.3, TLE1, CEP89, AC080013.5, TBC1D15, C19orf73, AC064801.1, BUD13, PARP10, ENSG00000198948, STXBP1, ZNF282,
SENP8, MARS2, SNORA13, APH1B, ATN1, AQP7, FOXN3, MZF1, SUGT1P1, NFAT5, LANCL2, SEH1L, LLGL1, DHX38, ENSG00000253865, HEY1, SPRYD3, SYT11, MEX3A, BMS1P4, ENSG00000255104, MIR7845, TAOK1, VCF1, ENSG00000269054,
HECTD2, CYB5D1, DTHD1, RABGAP1L, ZNF14, CD1C, AC009088.2, TMEM248, POLK, AFF3, CKLF, FMC1, MICAL3, OCIAD1, CKS1B, ALKBH5, STX16, RALGPS1, AL034548.1, ENSG00000271784, CRHR1, ENSG00000278952, MAP3K9, ENSG00000282988, RALGAPB,
NUDT4, ENSG00000237352, SPATA13, ZDHHC13, DAPK3, AP000757.2, UBE2G1, TICRR, EIF3K, ENSG00000233720
